Organism: Rattus norvegicus
Source: miEAA, GO Annotations indirect mature

microRNAs (2):
rno-miR-212-3p rno-miR-132-3p

microRNA set: positive regulation of muscle atrophy (GO:0014737)
